# ZNF449 (zinc finger protein 449)

Organism: Homo sapiens
Source: ChEA3 tissue library, liver
Content: genes co-expressed with the factor in samples of this tissue

Co-expressed genes (300):
RANP4, PLD2, RP11-49C9.2, RP11-746P2.3, VTI1BP3, AF003529.2, RP11-59O2.1, AC125238.3, RP3-437C15.1, RP11-639F1.2, AC090954.5, CUL4B, CH17-39B16.2, HSPB1P1, RP1-52J10.9, LHX1, RBMS1, ALDH7A1P4, RP1-203P18.1, HNRNPA3P3, RP11-397A15.4, RP5-1068H6.1, RP11-160N1.11, OR6B1, XXBAC-B562F10.12,
TEX44, RP11-281O15.7, RP11-96L14.8, CYP4F33P, LA16C-360H6.2, TRIB2, CTC-512J14.1, RP1-159A19.3, SLC9A6, MESTP4, U82670.9, BTN2A3P, RALGAPB, VN1R91P, RP11-100G15.7, RPS3AP1, RPL6P5, TIGD7, HTATSF1, SAMD7, MRPL40P1, AL590762.7, NBR1, LCE3A, PLCG1,
OCRL, OR13Z2P, RP11-90D4.4, ZNF75D, FATE1, RPL39P3, MEX3A, MEX3C, MTND1P28, RP11-697E2.10, PAIP1P1, KRT74, ZNF263, RP11-569G9.7, POFUT2, XXBAC-B562F10.11, TIA1, DCAF12L2, ZFP28, CT45A11P, AC097533.1, ZMYM3, ZNF304, RPL35AP, DCDC2C,
AL109927.1, RPS7, GLRXP1, UGGT1, ABCD1P2, HMGN1, DYNC1LI2, FMNL2, RP11-1166P10.1, RP11-475I24.1, ATP6V1G1P3, DCAF17, RPL23AP6, AC016700.6, RP13-685P2.7, ZNF354A, LRRC39, POLI, AC018638.1, STK36, ZDHHC9, RPS3AP44, KPRP, KHDC4, AC068134.10,
RP11-428P16.2, RP11-374M1.9, RP11-462B18.3, PRRC1, PPP1R8, ZSCAN9, KRR1P1, GPR119, MAP3K7, TIGD4, SLC25A14, CHRND, AC138028.1, OR2C1, RP11-761N21.2, CYCSP51, HNRNPH3, RP11-467L13.4, ZNF510, UBE2G1, RPL27AP, COX17P1, RPS4XP11, MTMR1, PLSCR5,
TEKT2, RARS2, RHBG, CHD6, AC079781.7, CSN2, SGTB, STX12, AC018641.7, RP11-17G11.1, RP1-180M12.1, EXD2, PHYHIPL, RP1-138B7.4, SOCS5P4, SMARCA1, PRPF39, DYNC1I2, TTC3, ZNF391, EXOC1, FKTN, GNB3, SERINC3, KRTAP10-2,
RP11-258C19.4, RP11-583F2.6, TARBP1, PNMA3, VN1R48P, KRTDAP, ZNF222, H4C12, TSC1, EFCAB8, SUPT3H, COG6, HMGN2P15, UBA6, DESI2, SAGE2P, RP11-88H1.1, EDA2R, GLUD2, RP11-724O16.1, ZNF146, ZNF84, RSL24D1P3, ENTPD4, AC010468.1,
PPP4R1, GAPDHP22, TSTD2, RP11-40C6.2, MKS1, TMX3, HS6ST1, VMA21, GJA1, OGA, AL365181.1, MRPS18CP6, ZNF354C, TMEM41B, HSPE1P5, PGBD1, RP11-746P2.5, ZDHHC7, PUM1, HSFX1, RSL24D1P5, WDR6, RASA1, SENP6, WDR27,
SMIM17, SP3, RP11-846F4.10, KDM5B, RP11-58H15.3, SUPT7L, AC019097.7, STAM2, TNKS2, SH3YL1, CCNJ, SALL4P7, DMTF1, RBMXP2, PRDM10, COPB1, RBSN, LDOC1, CDC50A, SLC25A36, SEC31A, PAIP1, COMMD2, SF3B1, CDC23,
C16orf96, MYH3, RP11-718B12.1, RP11-474D14.2, IGFBPL1, DNAJC10, RP11-598O8.1, AC005251.3, ARMCX2, ZNF532, TTC14, TMEM39A, WNT16, RP11-420C9.1, DRC2, PTTG1IP, UBE2J1, NPFF, RP3-417G15.1, NPHP3, KCNJ10, ADAM10, ZMYND11, PDIA3, ZSCAN26,
MYCN, ZNF230, ZNF833P, ST8SIA3, ZSCAN2, AZIN2, SECISBP2L, ERCC3, CTD-2012J19.2, FNBP4, GTF2IP4, DKK1, RBAK, UHRF2, PGM3, TRPC1, ZNF204P, ATP8B2, WSB1, AMMECR1L, GPBP1, LAMC1, ZNF491, RP11-231P20.6, VPS33B,
POLR2B, MSTO2P, APPBP2, RP11-195E2.1, PLEKHA8, P3H3, NOL8P1, TMTC4, IGLVIVOR22-1, RGPD6, CCNT2, NPAS4, CYP26C1, CPA1, OLA1, UFM1, C10orf88, DHX35, MAPK6, ZSWIM3, PPWD1, SSR2, ZNF561, RP11-491H9.4, GOLGA6L4
